# SRF (serum response factor)

Organism: Homo sapiens
Source: ChEA3 tissue library, lung
Content: genes co-expressed with the factor in samples of this tissue

Co-expressed genes (300):
SLC25A25, MLLT1, DAB2IP, GNL1, TP53INP2, TLNRD1, FOSB, GNA11, CCN1, HDAC7, ZBTB22, SKI, ARHGEF17, TOB2, PXDC1, EGR3, UPF1, NAB2, KLF4, TEAD3, FBRS, PHF2, SORBS3, SLC12A4, ETS2,
MYO1C, BRD2, PLEKHM2, CCN2, LMNA, MAPKAPK2, BAG6, CASKIN2, PPP2CB, TRIM8, DNAJB2, SF1, PBX2, NDST1, MIDN, GNB1, EGR1, ATF3, CNOT12, ZBTB4, ATN1, ZC3H7B, NIBAN2, TRIB1, REXO1,
ERF, DOT1L, EML3, PRKACA, CAVIN1, ZDHHC8, SLC41A1, RTL5, SLC66A2, RAB11FIP3, ERRFI1, TLE5, SREBF2, VPS37C, DAPK3, GJC2, AGAP3, GLIS2, RIPOR1, ADD1, TMEM63B, BCAM, NR4A1, LAMP1, CSNK1D,
KLF16, WDTC1, UBXN6, NCKAP5L, DGCR2, HNRNPA0, FERMT2, BAIAP2, DVL3, TOM1L2, RHOB, RERE, TFE3, MAP7D1, CEP170B, GNB2, LTBP4, LAMB2, WIZ, BCL2L2, WDR6, TAOK2, GORASP1, ZBTB47, SLC9A1,
CSNK1E, NES, POFUT2, HNRNPUL2, ZNF316, NRBP2, FUS, ARHGAP23, CTIF, RXRB, ARHGDIA, EHD4, ARAP3, ZFAND3, GATA6, PIEZO1, KIF1C, MTCH1, PTPN21, EPHA2, AKT1, DMPK, TIMP2, NECTIN2, PLXNA1,
RING1, PHYHIP, FBLN5, ARL8A, SYNPO, LATS2, LDLR, EFNB2, HIRA, JDP2, FAM168B, CTDSP2, DYNLL2, PEA15, MBD6, SH3GLB2, LCAT, ITPKC, MKNK2, CIC, FBRSL1, ANAPC2, CITED2, DVL1, ZCCHC14,
LRIG1, JUN, CDC42EP1, SLC39A13, SDC4, NTN1, DHX38, SPRY4, CHMP4B, APP, FOXO4, BRPF3, PACSIN2, BCAR1, EHD2, MCL1, RHBDF1, LMF2, PPARD, SCAF1, KANK2, SCARF2, WFS1, PCDHGC3, ARF3,
PRRC2A, NFIX, ATXN1L, CSRP1, EHBP1L1, CCAR2, UBP1, SBNO2, SZRD1, CDC42EP4, BTBD2, JUND, CRAMP1, RP11-958N24.1, ILRUN, ZNF358, PPP1R12C, USP19, IL4R, ADAMTS1, MYH9, RFX1, CX3CL1, FOXP4, KDM6B,
MAP3K6, MYADM, WLS, SOCS3, SCAP, THRA, LRRC8A, SBF1, HBEGF, SNRNP70, TLE2, ENTREP1, NCOR2, SCN4B, MARVELD1, TAF1C, HNRNPD, DUSP8, PRX, EPB41L2, MSL1, ARVCF, EPAS1, PLXNB1, ID4,
ICAM5, MRC2, CSRNP1, RAPGEF1, PHC1, MTSS2, APLP2, UBTD1, HSPB8, HEG1, TIMP3, ATXN7L3, SF3A1, TMEM94, EZR, RASL11A, SLC25A28, SLC25A23, AC138969.4, ZFTA, TMEM47, VAV2, ZSCAN18, ZSWIM4, PKN1,
MID1IP1, RBM15B, NHERF2, BMP2, MEGF6, EGR2, CPSF7, IFFO2, PIP4K2B, PEX5, KLC4, ATF4, HDAC11, ZNF513, DLC1, NBL1, LBH, KHSRP, SPRED2, TBC1D9, ZMIZ2, PPP2R5B, SH2B1, TRAK1, DHCR24,
CNN3, CAMKK2, ZNF703, RBPMS, VASN, CPSF1, FKBP8, COL5A3, TBX2, ZFP36, SLC39A7, MAPK11, ARHGEF2, SEMA3B, CSNK1G2, TUBGCP6, CD81, CTBP1, EFEMP2, VEGFA, MEX3D, SPINDOC, PLCB3, UBL3, ENG
